GO term: CENP-A containing chromatin
Species: Candida albicans SC5314
Database: Gene Ontology annotations
Description: The specialized chromatin located in the centromeric core region or the entire centromeric region in organisms with point centromeres, which is enriched for CENP-A-containing nucleosomes. This chromatin forms a 3-dimensional structure which provides a platform for kinetochore assembly and microtubule attachment.
Identifier: GO:0061638
Synonyms: centromeric core region chromatin; chromatin containing CENP-A
Parent terms: is a chromatin; part of chromosome, centromeric core domain
Child terms with annotated genes: CENP-A containing nucleosome (3)
Aspect: cellular component
Evidence codes: IEA electronic annotation

Genes annotated directly (2):
- BRN1 (condensin subunit): located in, IEA
- GLC7 (type 1 serine/threonine-protein phosphatase catalytic subunit): located in, IEA

Further genes annotated to more specific terms (3):
- CSE4 (centromeric DNA-binding histone H3-like protein)
- HHT1 (Hht1p)
- HHT21 (Hht21p)
